Organism: Mus musculus
Source: Mouse Genome Informatics, Mammalian Phenotype annotations of single-gene genotypes

Genes whose perturbation gives this phenotype (31):
- Bmerb1 (bMERB domain containing 1): Bmerb1<em1(IMPC)Ccpcz>/Bmerb1<em1(IMPC)Ccpcz>
- Bmp6 (bone morphogenetic protein 6): Bmp6<em1(IMPC)Ccpcz>/Bmp6<em1(IMPC)Ccpcz>
- Cadps2 (Ca2+-dependent activator protein for secretion 2): Cadps2<em1(IMPC)Rbrc>/Cadps2<em1(IMPC)Rbrc>
- Cftr (CF transmembrane conductance regulator): Cftr<tm3Hgu>/Cftr<tm3Hgu> PMID:8605891
- Chtop (chromatin target of PRMT1): Chtop<tm1a(EUCOMM)Wtsi>/Chtop<tm1a(EUCOMM)Wtsi>
- Cyp19a1 (cytochrome P450, family 19, subfamily a, polypeptide 1): Cyp19a1<tm1Esi>/Cyp19a1<tm1Esi> PMID:15314222; Cyp19a1<tm1Sih>/Cyp19a1<tm1Sih> PMID:25447050
- Drg1 (developmentally regulated GTP binding protein 1): Drg1<em1(IMPC)Tcp>/Drg1<+>
- E2f1 (E2F transcription factor 1): E2f1<tm1Njd>/E2f1<tm1Njd> PMID:8653789
- Fam20c (FAM20C, golgi associated secretory pathway kinase): Fam20c<tm1Lex>/Fam20c<tm1Lex> PMID:22732358
- Fasl (Fas ligand): Fasl<tm1.1Lest>/Fasl<tm1.1Lest> PMID:14764677
- Fgfr2 (fibroblast growth factor receptor 2): Fgfr2<tm1.1Dsn>/Fgfr2<tm1.1Dsn> PMID:10631169; Fgfr2<tm3Dsn>/Fgfr2<tm3Dsn> PMID:11180951
- Gnptab (N-acetylglucosamine-1-phosphate transferase, alpha and beta subunits): Gnptab<tm1Dkji>/Gnptab<tm1Dkji> PMID:26857995
- Hycc1 (hyccin PI4KA lipid kinase complex subunit 1): Hycc1<em1(IMPC)Ccpcz>/Hycc1<em1(IMPC)Ccpcz>
- Igh (immunoglobulin heavy chain complex): Igh<tm1(PAX5)Mbu>/Igh<tm1(PAX5)Mbu> PMID:16968900; Igh<tm1(PAX5)Mbu>/Igh<+> PMID:16968900
- Il2 (interleukin 2): Il2<tm1Hor>/Il2<tm1Hor> PMID:17207605
- Il2ra (interleukin 2 receptor, alpha chain): Il2ra<tm1Dw>/Il2ra<tm1Dw> PMID:17207605
- Lat (linker for activation of T cells): Lat<tm1.1Mal>/Lat<tm1.1Mal> PMID:29902238
- Map3k14 (mitogen-activated protein kinase kinase kinase 14): Map3k14<aly>/Map3k14<aly> PMID:9010048
- Morc2a (microrchidia 2A): Morc2a<em1(IMPC)Wtsi>/Morc2a<em1(IMPC)Wtsi>
- Nkx3-1 (NK3 homeobox 1): Nkx3-1<tm1Siz>/Nkx3-1<tm1Siz> PMID:11002344
- Ocln (occludin): Ocln<tm1Sts>/Ocln<tm1Sts> PMID:11102513
- Peli1 (pellino 1): Peli1<tm1.1Arte>/Peli1<tm1.1Arte> PMID:22902624
- Pgm3 (phosphoglucomutase 3): Pgm3<mld1>/Pgm3<mld1> PMID:17548465; Pgm3<Gt(W037B08)Wrst>/Pgm3<mld1> PMID:17548465
- Phrf1 (PHD and ring finger domains 1): Phrf1<em1(IMPC)Tcp>/Phrf1<em1(IMPC)Tcp>
- Psph (phosphoserine phosphatase): Psph<tm1a(EUCOMM)Hmgu>/Psph<tm1a(EUCOMM)Hmgu>
- Ptpn22 (protein tyrosine phosphatase, non-receptor type 22 (lymphoid)): Ptpn22<tm1.1Draw>/Ptpn22<tm1.1Draw> PMID:23619366
- Sec23b (SEC23 homolog B, COPII coat complex component): Sec23b<Gt(AD0407)Wtsi>/Sec23b<Gt(AD0407)Wtsi> PMID:22745161
- Sirt1 (sirtuin 1): Sirt1<tm1Mcby>/Sirt1<tm1Mcby> PMID:28273169; Sirt1<tm2.1Mcby>/Sirt1<tm2.1Mcby> PMID:28273169; Sirt1<tm3.1Mcby>/Sirt1<tm3.1Mcby> PMID:28273169
- Sox2 (SRY (sex determining region Y)-box 2): Sox2<tm2Lpev>/Sox2<tm3Lpev> PMID:17522155
- Tomm6 (translocase of outer mitochondrial membrane 6): Tomm6<tm1a(KOMP)Wtsi>/Tomm6<+>
- Top3b (topoisomerase (DNA) III beta): Top3b<tm1Jcw>/Top3b<tm1Jcw> PMID:11331780

Further genes annotated to more specific terms (48):
Atl1, Bhlha15, Btbd7, Ccl21a, Ccr7, Coro1c, Crim1, Dcn, Ece1, Edar, Edn1, Ednra, Egfr, Fas, Fgf10, Gas2l2, Gon4l, Gpx7, htd, Kcnn4, Kiss1, Marveld2, Mdm2, Mmp14, Muc19,
Nfib, Nkx2-3, Pax6, Per2, Pgbd5, Pitx1, Polb, Prdm16, Ret, Rpgrip1l, Rrm2b, Rxra, Satb2, Sh3pxd2a, Shh, Six1, Socs2, Tfcp2l1, Tk1, Traf3ip2, Trp63, Twsg1, Unk

Phenotype: abnormal salivary gland morphology
any structural anomaly of the saliva-secreting glands of the oral cavity
Identifier: MP:0000613
Parent terms: is a abnormal digestive system morphology; is a abnormal merocrine gland morphology
Child terms with annotated genes: absent salivary gland (6); increased salivary gland mucosal cell number (1); small salivary gland (5); salivary gland epithelial hyperplasia (3); abnormal minor salivary gland morphology (3); abnormal major salivary gland morphology (39); enlarged salivary gland (4); abnormal salivary gland duct morphology (12); increased salivary gland tumor incidence (4); salivary gland degeneration (1)
